Premature Ovarian Failure 26
Homo sapiens, Rat Genome Database disease ontology annotations

An autosomal dominant disorder characterized by reduced female fertility due to primary amenorrhea or early menopause caused by heterozygous mutation in the MGA gene on chromosome 15q15.

Identifier: DOID:9009279
Synonyms: POF26
Parent terms: is a Premature Ovarian Failure, Familial
Evidence codes: IAGP association of genotype and phenotype

Genes annotated directly (1):
- MGA (MAX dimerization protein MGA): IAGP from ClinVar; IAGP from OMIM
